# MDCK-2_cell

Organism: Homo sapiens
Source: Enrichr library Jensen TISSUES
Set type: genes or proteins expressed in a tissue or cell type
Resource: http://tissues.jensenlab.org/

Genes (25):
- SLC22A6 (solute carrier family 22 member 6)
- ARHGEF4 (Rho guanine nucleotide exchange factor 4)
- SYTL2 (synaptotagmin like 2)
- NUP58 (nucleoporin 58)
- SLC43A3 (solute carrier family 43 member 3)
- CLDN4 (claudin 4)
- SLCO1B3 (solute carrier organic anion transporter family member 1B3)
- RAP1GAP2 (RAP1 GTPase activating protein 2)
- MLPH (melanophilin)
- ABCG2 (ATP binding cassette subfamily G member 2 (JR blood group))
- SLCO1B1 (solute carrier organic anion transporter family member 1B1)
- F5H8K0
- ABCC2 (ATP binding cassette subfamily C member 2)
- ADRA2A (adrenoceptor alpha 2A)
- ABCB1 (ATP binding cassette subfamily B member 1)
- CLDN2 (claudin 2)
- ABCB11 (ATP binding cassette subfamily B member 11)
- RAB27A (RAB27A, member RAS oncogene family)
- ADRA2C (adrenoceptor alpha 2C)
- DENND5A (DENN domain containing 5A)
- OCLN (occludin)
- ABCC4 (ATP binding cassette subfamily C member 4 (PEL blood group))
- ABCC1 (ATP binding cassette subfamily C member 1 (ABCC1 blood group))
- ADRA2B (adrenoceptor alpha 2B)
- AVL9 (AVL9 cell migration associated)
